Organism: Drosophila melanogaster
Source: Gene Ontology annotations
Aspect: biological process
Evidence codes: IBA biological aspect of ancestor; IMP mutant phenotype

Genes annotated directly (6):
- Cul3 (Cullin 3): involved in, IMP PMID:40328417
- Dora (Dorado): involved in, IMP PMID:33184237; IMP PMID:36150386; IMP PMID:40328417
- EloB (Elongin B): involved in, IMP PMID:40328417; IBA
- EloC (Elongin C): involved in, IMP PMID:40328417
- lncRNA:marge (long non-coding RNA:marge): involved in, IMP PMID:36150386
- UbcE2M (NEDD8-conjugating enzyme UbcE2M): acts upstream of positive effect, IMP PMID:40328417

GO term: target-directed miRNA degradation
The process in which a miRNA is targeted for degradation by a non-coding RNA or mRNA. The binding of an RNA to a target miRNA within a RISC complex results in either ubiquitin-mediated degradation of AGO protein or the displacement of the 3' end of the miRNA, exposing it to nucleases.
Identifier: GO:0140958
Synonyms: target-directed microRNA degradation; TDMD
Parent terms: is a miRNA catabolic process; is a post-transcriptional gene silencing; is a negative regulation of miRNA-mediated gene silencing
